microRNA set: ZRSR1
Species: Homo sapiens
Database: miEAA, miRTarBase mature

microRNAs (15):
hsa-miR-6800-3p, hsa-miR-449a, hsa-miR-6845-3p, hsa-miR-4802-3p, hsa-miR-34c-5p, hsa-miR-1270, hsa-miR-8074, hsa-miR-34a-5p, hsa-miR-449b-5p, hsa-miR-29a-5p, hsa-miR-548au-3p, hsa-miR-1976, hsa-miR-4683, hsa-miR-183-5p, hsa-miR-620
